Organism: Homo sapiens
Source: Rat Genome Database disease ontology annotations
Evidence codes: ISO sequence orthology

Genes annotated directly (1):
- AVP (arginine vasopressin): ISO PMID:21849630

Disease: Exsanguination
Rapid and extreme blood loss leading to HEMORRHAGIC SHOCK.
Identifier: DOID:9004602
Synonyms: Exsanguinating Hemorrhage
Parent terms: is a Hemorrhage
